regulation of striated muscle contraction (GO:0006942)
Danio rerio, FishEnrichr library GO Biological Process GeneRIF

Set type: genes linked to the term through PubMed papers that mention both

Genes (9):
- tpm3 (tropomyosin 3)
- kcnh6a (potassium voltage-gated channel subfamily H member 6a)
- tbx20 (T-box transcription factor 20)
- jam2b (junctional adhesion molecule 2b)
- grem2b (gremlin 2, DAN family BMP antagonist b)
- rnf207b (ring finger protein 207b)
- mybpc2b (myosin binding protein Cb)
- vdac2 (voltage-dependent anion channel 2)
- qkia (QKI, KH domain containing, RNA binding a)
